# NCIH1436

Organism: Homo sapiens
Source: Harmonizome dataset CCLE Cell Line Gene Expression Profiles
Set type: cell line
Association: gene-cell line associations by differential expression of gene across cell lines
Measurement: gene expression by microarray

disease: carcinoma; classic small cell lung cancer (lung primary) (Cell Line Ontology, CLO_0007996)

High expression (595):
MAGEL2 NYAP2 HTATSF1 MYO3A TAGLN3 STK32C SLC18A2 MPPED1 BUB3 KLHL12 PIN4 RMI1 CLSTN2 LOC148709 MTURN KIF5C CNGA4 LOC388882 GNAT3 RIPPLY3 SLC25A53 NMNAT3 TMEM31 GAD2 RADX
PRDM13 KCNT2 ZNF611 FLJ22184 WNK3 MBNL3 LHFPL5 SLC32A1 IGSF9 FRAS1 ASB16-AS1 TMEM108 LHFPL1 MICAL2 LOC284661 PCDHA9 SYT17 ARMCX4 INO80E ZNF347 CXXC4 H1-10 PJA1 COTL1 JPH1
DLK1 EBF3 RIMS2 LOC400620 PTPDC1 ADGRV1 KRTAP3-2 ACOT12 THOC2 PFKFB2 TCERG1L RTL5 BAZ2B RAB9B CPNE4 FBXW7 ZNF528 SANBR MCF2L2 FAM241B CCDC14 FGF12 LOC100506851 NUP62CL ST18
KRTAP3-1 GHRH KRT40 LOC100506083 CPA5 FLJ37201 PMFBP1 MORN5 TMSB15B ZNF880 NNAT BORCS5 VWDE MIR7-3HG ZNF491 ASB1 GAREM1 AKAP14 FGF9 CDKAL1 MARCHF1 SPMIP6 MCCC1 LOC100505920 CEP152
ATRX TAFA1 RASSF6 CCKBR GCH1 GABBR2 TRIM37 ZNF606 ZBTB21 SYT14 SNCAIP LINC00574 ZNF711 PLEKHM3 NECAB1 CNTN2 NFYB DSCAM RASGEF1B ABHD10 FAM13A UBE2T NKX2-2 LRRC37B GNB1
MARK1 ZNF678 HMX2 VCF2 BEST3 ARL3 LOC440173 KRTAP3-3 ZCCHC12 CRTAC1 DEUP1 C17orf75 AK9 LOC284578 HNRNPA3 MAPK7 GLDN UBQLN2 LOC100507462 AMH ZNF610 RABIF RPS6KA6 HES6 ERO1B
CELF5 SOCS7 RAB3IP GNAO1 TNNI3 BRWD3 CIP2A BTG3 GNG8 ZCCHC18 CCDC171 DPP6 HNRNPH3 KIF19 SNORD114-3 VBP1 GGNBP2 LOC643072 COX7B GDI1 EXOC5 FZD3 ZMAT4 SLC36A4 LINC00467
BBIP1 ENOX2 TAF1A PAXBP1-AS1 YTHDC1 NKAIN2 DYNLT2B MYEF2 SESTD1 DRC8 MEIG1 PPM1E MEGF11 ARL6 SLAMF8 B3GNT5 KLHL1 KLK11 KIAA1549 ZFP28 ZNF669 SNHG28 USP37 CENPF MNX1
SPHKAP GNG4 CEP41 SAXO5 H1-5 PCP4L1 SLC35F4 MTX3 PLEKHA1 MAEL GPR83 SLC25A5-AS1 CASD1 TMEM270 CFAP20 CALCB AGPAT5 TMEM107 CRB1 MZT1 AIPL1 LOC653739 DLX2 RDM1 LURAP1
KIF4A TMEM169 FXR1 SOX11 LOC100130357 ILDR2 MS4A8 MEG3 DLX1 PTPRZ1 PARD6A ZBED8 UPF3B GRIP1 STXBP5L AHSG KCNH8 C10orf88 ZNF397 DYNC1I1 LOC100505938 STAG2 FAM204A STAU2 THAP9
PABIR2 KLHL32 FAM24B PRR12 MAPT FBXO45 ZC2HC1A ZNF124 TCF12 MCMBP CFAP36 LAMP3 PCDHB13 DUSP8 SAXO6 CALCA C11orf65 ZXDA RBBP5 TAL2 TRO RSKR GCA ZNF766 KIT
REV1 VEZF1 SEC24B-AS1 LOC100131496 PCDH17 THSD7A OLA1 FMR1 RUNDC3A PLA2G3 IFT122 HDAC2 FGF14 RIBC2 DDX53 SYNGR4 LINC00339 USF3 MELTF-AS1 NSL1 NPM2 KHDC1 KIF1A RNF183 TAOK1
BRS3 TRPM8 CEP295 PHIP ZDBF2 KRABD2 FAM131A C6orf52 CPA2 GKAP1 STMN1 LRRC8B YIPF6 ISL1 VIP KLK12 ZC3H6 CCDC178 HNRNPK USP45 AMER3 KIAA0087 RBFOX1 RAB2B FIGLA
CBLN1 WDR25 AGO3 MAP1B NDUFA8 THBS4 CACNA1B GSX1 PCP4 MSH2 ZDHHC13 NALF1 TESC ENAH PCDHB4 SLC9B1 KCNMB2 ILKAP ZMAT1 EPCIP-AS1 DLG3 LINC01550 HNRNPL FUT1 ZBTB41
RLN1 SDK2 SCN1A SOX1 TCEAL2 LOC286437 EPC2 ZNF706 TUBA1A RHBDL3 KCNG3 CRABP1 USH2A TIMD4 CHRM3 FBN3 RAB39B DGKE TMOD2 RBMX AACS DRAXIN IGSF21 RTL8A LGALS8-AS1
TMSB15A ZNF805 AGGF1 TRIT1 CCP110 ULK2 ANO4 SEZ6L SRPK3 DLX5 ZXDC PACC1 FAM168B CCDC191 RAB11FIP2 ELAVL1 CBFA2T2 COQ7 FAM47A ZNF483 TRIM66 CADPS2 SMAD9 GPATCH8 TMEM35A
CIMIP1 SELENOW SYT1 MYCL TMEM178A SYNE1 CRLF3 SRR TIAM1 SPOPL PON1 SLCO1A2 TAFA4 HUNK LOC100287015 SUDS3 RAB3B TOPBP1 SIX6 SCN3A ICA1 ZNF320 TRIM68 DPYSL5 NUDT9P1
CASP8AP2 ZNF33A DDC ARMC8 LOC100128288 CDH8 ALYREF WRAP73 LOC100506730 SALL3 ANKRD18A MMGT1 ESPN KIF14 ZNF713 EIF1 CDK5R1 FSD1L TET2 AK7 C1orf115 CPEB3 ZNF25 DUSP16 ZBTB18
KANSL1 ARF2P HPRT1 RALGPS1 INSM1 PSMD11 TEKT2 USP51 C2orf69 TBC1D24 SYNE2 AMN1 NAPB PER3 MROH1 RPAIN XKRX GSK3B CFAP44 ZSCAN18 ZNF653 RFX4 SPOCK3 SARM1 GLT1D1
ALMS1 KLHL2 NOS1AP SLC35A5 TRMT9B LRP2BP KALRN ESRRG SEC22A LOC150051 S100Z CASC2 KIF3A WIPF3 RHOT1 CCDC39 MCF2L-AS1 TIGD3 MCTS1 BAALC-AS2 AP3B2 MORN3 CPLX1 HOXD8 ANKEF1
HMGN3 ELAVL3 ALX3 DTD1 DGKB CASC3 USP31 CFAP92 RIMKLA KDM1B PSMD10 CRYBA2 MSI1 PDE6B MAPK10 OPA1 EPHB1 SH3GL1P2 NALF2 INSC COX8C PWWP2A FBXO15 LCA5 JAKMIP2
ATF5 MBD4 FAM222A LOC728819 HSPA2 CSRNP3 HUWE1 NKX2-1-AS1 RBM12B DNAH14 PCDH8 DMRTA2 CAMKMT GDAP1 ATP6V1C2 PDZD4 PPM1A LOC100506797 CCDC34 NKIRAS2 ELF2 PHF2 ZFP90 TMEM74 PLD5
OTUD3 GRIA1 SNX16 TRAF3IP2-AS1 STEEP1 DPP10 KCNK10 LIFR RLN2 NSUN7 ZNF577 NCALD DZIP3 KCNA1 KMT2C POU3F2 CUEDC2 MAP2 UBXN7 AMBN EDRF1 PPP1R36 NMRK2 TADA2A DUSP23
NASP SCN2A C12orf57 DCX SP4 ZBTB8B RUFY3 CMC4 NKAP NUF2 RRAGD POPDC1-AS1 CCDC63 UCP3 SIX4 CCNE2 C9orf72 EPB41L5 LPGAT1 PCDHB14

Low expression (721):
GPR101, LOC100128653, TMED9, ERCC2, BLOC1S4, BRWD1-AS1, NEURL2, FBXL19, TMEM43, CASP5, GNRH2, CHP2, CSHL1, SPX, IL17RC, AGPAT2, XPC, SSPOP, KCNK4, KCNG2, TMEM95, LINGO3, TOP2B, ZAR1, GPR137,
LOC100506082, LOC100506047, HIVEP2, C22orf31, SCYL1, TADA2B, HIGD1A, SLC1A5, SHROOM4, ABHD14A, LOC100505716, FGF6, UCN2, C3AR1, MLIP, EVC, SEMA7A, IL33R, LOC441601, MGC12916, PLA2G2A, LOC100506374, SLC51A, COL5A3, KRT38,
ATOSB, SIGLEC7, KLF15, PCSK4, TMEM105, TRPM3, ERF, AGRP, SPMIP9, ALDH3B1, HYAL3, PI4KB, ZYX, ABHD14B, OS9, NADK2, PTCRA, RPUSD3, TESPA1, CASP10, VIPR2, TVP23C, ELMOD3, FGFRL1, LAMA3,
OSBPL5, HK3, ZGPAT, GRK6, FURIN, LRRC75B, RACK1, SBNO2, OTUD5, TMEM86A, MYO7B, OR7A5, CFAP157, EXOC3L4, KLF17, ESAM, LRP1, ALS2CL, USP25, BDKRB2, FAXDC2, LINC02860, HM13, SCGB2A2, RNF123,
FOLR3, KCNA2, CERCAM, HCST, ORAI3, MCL1, RBM12B-AS1, NECTIN2, LOC100507140, LY6G6C, CYP11B1, SCRT1, LRFN2, TUBAL3, HSPG2, SDS, ACTRT2, EPHA8, MGAT1, CATSPER1, OR51M1, ATRIP, SERPINB6, AMHR2, PRSS3P2,
SLC61A1, ART5, GPR50, GHRL, EHD1, POLE4, TPH1, SAMD10, CST5, ARFGAP1, HEPACAM, ZNF408, QSOX1, CXorf65, CD74, POLR3C, ORAI1, HCG22, PACS1, MYL4, IRGC, SMIM5, TMIE, APH1A, PLA2G5,
CSRNP1, CD3E, CCDC88B, MMP17, OXA1L, OMP, ANGPTL8, AHSP, TPCN1, PCTP, UBTD1, PLA2G2F, NKAIN4, LINC00466, SPATA4, PGM5, RUNX1, FUT6, LOC171391, ATG7, ERGIC3, CRYZ, ZDHHC3, SIGLEC1, POU5F1P4,
TIMP4, NODAL, TRAV6, AIG1, JPH2, NOTCH1, FASTKD4, BCL2L10, GATA4, SLC18A3, TMEM161A, NCR1, RARS1, C11orf16, ST6GALNAC4, ATP6V0E1, TOP3B, RBP4, LOC283335, CARMN, RHBDF1, OR2L2, MEIS3, CFAP221, GPR62,
OLFM2, CHRNA6, ITGA8, RAF1, SLC22A12, EEF1AKMT3, IRS4, PLIN3, LMAN2, LOC284600, RILP, TRIM14, TBKBP1, IGHE, PPP1R9B, SLC22A2, GORASP1, TMEM239, REST, RIPK2, GGTLC1, VCL, TEX264, BTN1A1, PTH1R,
CACNG6, ETV3, PDCD6IP, HMGXB3, TBC1D9B, MAL, NCSTN, ABHD12B, APLNR, AMDHD2, ALDH3B2, SHMT2, DNAH5, ORM1, TMEM59L, ESR1, KRT75, SHBG, DDX41, ADAM15, GPR27, FBXL19-AS1, STIMATE, TM9SF4, HIGD2A,
DNAJC5G, CEACAM4, CRMA, TXNRD2, FCRLB, KCNA3, CHRD, SLC50A1, DTX2, MGC15885, CH25H, SORCS2, ADAP1, MYCBPAP, TNIP2, QARS, HAMP, STX18, ZBTB7B, PLEC, GALK1, SPNS3, RIOX2, GFRA4, SLC11A1,
C2CD4B, FITM2, MEI1, ERVV-1, GNAT1, KIAA1191, ABI3, CLTB, EPN1, OGFR, KCNMB1, ARL8B, LINC00543, ARL6IP5, CCDC172, EML3, RS1, NKD1, PVT1, RNF181, ZBP1, ZBTB12, LAP3, IGHM, GBGT1,
CITED4, CRX, NAGPA, CST7, CFAP161, UQCRC1, MAPKAPK3, FYCO1, A1CF, OAF, SH3TC1, ZBTB7A, RPA4, NBPF3, GPR68, KLHL17, GAB1, PODN, PNMA3, TMEM117, FAF2, TTC38, PPFIBP1, NDOR1, HOXC4,
RNF215, GLB1, INF2, PAX7, FASTK, CLCN7, TRIM7, DALRD3, JAGN1, MEP1A, GYPB, CDH6, SPATA8, MPG, HLA-E, LMF1, SYVN1, SLC38A3, RASA3, REXO1, UFSP1, MTMR14, GJC2, MYH7, GALNT1,
ANKRD34A, DSCR10, PCSK6, HLA-G, SLX9, NFS1, PRODH2, PRELID1, ARHGAP1, FNDC8, SLC35A2, FGD2, SHC1, SLC2A9, OBSCN, KCNJ11, HHLA1, ACAA1, VASN, ZNF169, MIR23AHG, HLA-DOA, NANOS2, HABP2, ART1,
TMEM115, WDR81, MAPK9, HAGHL, RNF114, NMUR1, SMCP, KSR1, IL16, CDHR5, CHI3L2, IRF4, OXSM, GLYR1, YIPF2, NFE2, ACTL7B, EIF2AK4, PDLIM7, HBE1, CES2, C20orf203, SLC75A1, BSND, NOP16,
LOC100505515, LMOD1, SERPINB7, OBP2A, TTC41P, CRYGN, RAPSN, ZNF622, GOLT1A, ADAMTSL4, STARD8, B4GALT1, TMEM150A, RAB37, CYLC1, DNAH1, NABP1, SMAD3, TSPAN32, UTF1, ZNF276, SULT1A2, STARD3, ACOX3, DOK5,
KCNK16, TGM5, HLA-F, EVA1B, GZMB, CR2, MESP2, CCL11, MPO, ICAM3, IGFALS, SACM1L, CLPTM1, LOC100130100, PKP1, PKD1L2, TBC1D13, ADGRB1, ACOT9, VPS18, IKBKE, SIGLEC8, COPA, NTRK1, MST1,
TRIM5, CDHR2, CIMAP1C, FILIP1, LOC100289495, PNPLA2, SLC7A8, CTSF, CLN3, CHPF2, CDK16, CFB, ELK3, AQP5, CLPX, MAPKAP1, NPM1, LOC100128374, WARS1, IRX4, BMP7, CADM3, NCOA4, GPR31, LINC00092,
SLC39A2, DCHS2, RFT1, NYX, RRP9, IFNA5, ZFP57, IGF1, SLC34A3, ZNF70, NECTIN4, RUFY1, ACSF3, PLK3, MIPEP, ADGRE5, PDGFB, TYW3, DNAJC5, TMEM229B, RETSAT, CBR3-AS1, GSS, TMEM259, POLD4,
TATDN2, FKBP15, TRPC4AP, RNASE2, KCNE2, DPH3P1, CPNE7, CDC42EP2, CA5BP1, TXNDC11, FBXO27, PDE4A, NOL6, BMP1, NADK, PRKAR2A, NOX5, WWTR1-AS1, CARNS1, PCDHGA11, ARHGAP30, COL6A1, NTRK2, PRDX6, CAMKV,
ITGA5, DOK3, ABCA17P, TAAR8, DEFB127, IFRD2, AUP1, DNASE2B, NUDT18, ERGIC1, USP19, C1QTNF6, SLC6A17, RIPOR3, LOC100505622, PLCD1, GSTK1, ACTL7A, RELB, HELZ2, FCRL2, EPHB4, ASB7, DMRT1, GAS1,
ASIC4, TRMT44, ACTB, N4BP2L2-IT2, OSGIN1, USP29, BCL6B, DUSP11, LOC100506476, NEU3, ZNF843, BAP1, LOC100133039, ITPKC, MCRIP2, PLBD2, TCL1A, TRAV22, CAPN1, UBE2E1, RUNX2, PLCB3, HVCN1, TACR3, POLL,
SOST, APCDD1L, GLI4, SHISA4, PTPRCAP, NHLRC4, GPER1, L3HYPDH, NR2F6, MOB3C, SLC35F6, PGCKA1, SURF4, KLK4, PIGQ, CRISP2, CD3G, DAPK3, C11orf24, SFTPA2, RANGAP1, RAET1E, ADGRA1, SFT2D1, GIMAP8,
TMED3, IFITM10, WFIKKN2, TTTY5, RAB5A, LRGUK, CREB3L1, ARRB1, CRTAP, CDADC1, KRT2, CDK20, DDR2, MFGE8, ALDOA, NME6, CHST5, GTSF1, DNAH9, SPRR4, GPX5, TAF4B, GRIA2, DNM1P46, HLA-J,
FGB, MUC5B, SALL4, ADRB3, SUMF1, CASS4, CST4, IQCF6, TUSC2, PRR16, ALAS1, CFAP73, SSH3, C2CD3, RNF43, TRIM41, CXCR1, SMAD6, KRTAP10-11, C6orf15, AGER, REC114, FAM47C, OFCC1, SCUBE2,
TMCO4, TEKT1, APEH, ATF6, DCDC2B, HPGDS, GMPPA, RLN3, SULT1E1, NPAS1, TPCN2, RPTOR, COMT, NANS, COL26A1, GPR15, CTSA, EXOC3, TNP1, IGLV3-10, POFUT4, ALX4, PHACTR2, PYY2, SYCN,
GPRIN2, GSK3A, C1S, DNAJC5B, DCBLD1, TEX35, NCCRP1, SLC4A11, PTEN, SHISA5, PI16, LOC100506175, CTSD, CD99, MOGS, PPP2R5D, PIK3IP1, PPDPFL, EEF2K, KNDC1, RTEL1, BCKDK, CHCHD4, PRNP, DLEC1,
STEAP4, SSC5D, NHLH2, DNAAF9, GPR37L1, PLEKHN1, GJA3, ARR3, CTSC, CABP4, MUL1, FLJ13224, ACP5, HDAC7, ERN2, CCDC85B, PCDHGB5, IL4R, GRAP2, ANGPTL4, LOC100126784
